PKCG/PRKCG
Homo sapiens, PTMsigDB

Category: kinase substrate sites curated by PhosphoSitePlus

Substrates and sites (19):
- GSK3A (glycogen synthase kinase 3 alpha): S21
- NADK (NAD kinase): S64; S46
- GSK3B (glycogen synthase kinase 3 beta): S9
- MMP14 (matrix metallopeptidase 14): T567
- CD5 (CD5 molecule): T434; T436
- KIR3DL1 (killer cell immunoglobulin like receptor, three Ig domains and long cytoplasmic tail 1): S415
- CHAT (choline O-acetyltransferase): S440; S347; T255; S476; S346
- RPS6KB2 (ribosomal protein S6 kinase B2): S473
- DNAJC5 (DnaJ heat shock protein family (Hsp40) member C5): S34; S10
- APTX (aprataxin): T125
- GRK2 (G protein-coupled receptor kinase 2): S29
- C5AR1 (complement C5a receptor 1): S334
- TRPC3 (transient receptor potential cation channel subfamily C member 3): T646
- DAB2 (DAB adaptor protein 2): S24
- MAPT (microtubule associated protein tau): S352; S324; S293; S258
- ARHGEF7 (Rho guanine nucleotide exchange factor 7): S518; S761
- KCNC4 (potassium voltage-gated channel subfamily C member 4): S9; S21; S8; S15
- NGFR (nerve growth factor receptor): S277
- HSP90AA1 (heat shock protein 90 alpha family class A member 1): T115; T425; T603
